Disease: cone-rod dystrophy 18
Species: Xenopus tropicalis
Database: Alliance of Genome Resources disease annotations
Description: A cone-rod dystrophy that has material basis in homozygous mutation in the RAB28 gene on chromosome 4p15.
Identifier: DOID:0111024
Synonyms: CORD18; RAB28-RELATED DISORDERS
Parent terms: is a cone-rod dystrophy
Evidence codes: IEA electronic annotation

Associated genes (1):
- rab28 (RAB28, member RAS oncogene family): implicated via orthology, IEA based on RAB28 (Hsa), Rab28 (Mmu)
